# POLR2AphosphoS5 K562 hg19

Organism: Homo sapiens
Source: Enrichr library ENCODE TF ChIP-seq 2015
Set type: target genes near binding peaks of a transcription factor in ChIP experiments
Resource: http://genome.ucsc.edu/ENCODE/downloads.html

Genes (1459):
EDEM3, STAT1, ZNF225, RIOK1, ACTN4, ERLIN1, TOR1A, EIF3D, SLC36A4, TFAP4, ALAD, G2E3, YLPM1, DRC4, FCGR2A, CNOT10, RRS1, RIOX1, C8orf44, ADPRS, ERV3-1, FLT3LG, BBS4, CCDC28B, TMF1,
PIM3, AXIN1, ARPC1A, PPTC7, TNFSF9, HLA-E, IFNGR1, ABHD17A, ARFGEF1, NSMCE2, SRSF6, CDCA8, PLEKHF2, METTL21A, GYPA, EIF4A3, PAXBP1-AS1, UBQLN2, ZNF761, AQP8, SPOUT1, NOC4L, TIMP1, EME2, IPPK,
MED21, TPST2, TMED8, MTHFSD, ZNF440, COA5, ZNF101, LIN7C, CAAP1, CDK5RAP1, VPS4B, ASCC2, SPSB2, SND1, UPF3B, MIR658, FLYWCH1, SIKE1, NFXL1, ZNF484, C1orf35, NOM1, MCCC1, PIGG, MRPL37,
WDFY1, ENDOG, RHOB, TBC1D20, GGT7, WDR3, PIGT, C11orf71, MRPS24, HDHD2, NFE2L3, MLF1, PVT1, EDEM2, GCHFR, PAOX, GPATCH2L, GDF2, RABL3, GORAB, MFN1, COMMD2, CCNK, CDC50A, PRICKLE3,
IFITM1, OGFOD1, CCND2, CD81, ATR, CWF19L2, MRPL35, MAP3K8, OSTM1, ANKRD34A, ZNF844, LOC100499484, LEMD3, LINC00221, ZNF350, LINC01547, TACO1, SAMSN1, RBP5, DYNC2I2, HELZ2, NIPBL, ERCC8, PSPH, FPGT,
TCF25, DDX18, ATP6V1G1, RBAK-RBAKDN, POLR2M, GEMIN8, DAGLB, TNFAIP8, MSANTD2, TPX2, LOC100272228, SELENOT, GLRX3, CDR2, TRPV2, C7orf25, SPI1, RNF43, KIDINS220, LEO1, MOCS2, MPI, PPHLN1, TRIM38, PTCD2,
HJURP, ZSCAN9, PSEN1, STAM, NLN, POLR2B, TK1, TPK1, NUDT16L2P, DDIAS, TMEM260, ZPR1, BRAF, PRKAR2A, TET2, ITGB3BP, NPHP3-AS1, ZNF252P, WARS2, HASPIN, TSC22D4, CCDC80, FRA10AC1, RFC3, FAM229B,
NOP58, AQP10, TBCD, ATG4B, SMUG1, TMEM131, SF3B5, HSPA8, ROR2, BRMS1, ERRFI1, PSMA2, TIPARP, CHPF2, RNPC3, ADSL, ATP5PO, TTBK2, ELOA, FPGT-TNNI3K, MINDY3, KIF2A, RPSA2, TUBD1, PPP1R15B,
SRP19, HAND2, LOC100133091, ENY2, MOB1B, RHEBL1, CCDC169-SOHLH2, COCH, BAGE, LOC100287765, PROSER2, ZCCHC4, CYTH3, ZNF136, FBXL20, SRPK1, TALDO1, CHPF, ARL13B, CAGE1, SLC30A5, ZNF37A, FAM86C1P, YAE1, SLC4A2,
MALSU1, NOCT, MAGT1, LIMK2, REEP6, GATB, RTL8C, CKB, CCDC180, HAUS5, SLC30A9, PLCB3, NOP2, ZNF347, EIF3K, PUDP, ZNF417, STEAP3, ZNF35, LOC220729, ZNF354B, RGS10, MIA3, LSM7, APPL2,
ZFYVE26, RFT1, ESCO2, GLRX5, C17orf75, BAMBI, YIPF2, POLR2C, SPG7, GALNT11, BCS1L, RPL36AL, PEX26, AKAP8L, AMACR, NDUFB10, CSPP1, MRPS9, CA8, FBXL9P, TMX3, PSMB6, ARID4A, TMED7, MGC72080,
PAQR3, LCLAT1, POLR2E, GTF2H2C_2, HTT, METTL25, MRPL50, DCTN5, SMAGP, SMIM7, RBPJ, NCBP3, ESR2, RNASEH2A, ABCB7, IPO8, TMEM120A, DPEP2, RNF141, PHF20L1, PPP1CB, MFSD1, DENND10, SLC35E3, GFM2,
ZNF589, MIR4449, IRAK1BP1, GTF2H2C, ZBTB49, UBA3, RPS26, ADPGK, UCK1, TWF2, FAM86FP, LOC441601, REDIC1, EPHX2, TGFB2, C15orf61, NOL8, ZRSR2, ZNF485, NUP93, ABHD14A, ACTN1, DFFB, RAMAC, ETFDH,
TMEM161B, EDF1, RPS16, IRAG1-AS1, FNDC3B, GPCPD1, C1orf74, OTUD4, SMAP2, VAMP1, TDP1, TWSG1, ZNF441, ZNF665, KDM1A, PEX19, NEK9, RABEPK, TCTN1, SKA3, SKAP2, PKLR, GATD1, CENPH, ZP3,
FRS2, EOLA1, TM9SF2, THAP9, ZNF138, RHOV, ECHS1, MAN2B2, RPP30, VAC14, RNF7, ZBTB3, CDK11A, RPUSD4, BIN3, ZNF784, MRPL45, MRPL44, FRG1, KRT8, SMTN, AGPS, HAUS2, TMEM131L, ACSF3,
ZNF169, LOC100507266, C9orf72, FSD1L, NAA25, TNFRSF10A, TMX4, METAP2, FMNL3, MRPS11, SESN2, BRD8, TRAPPC13, DMXL2, LRRC57, JRK, HPRT1, ZNF226, AGO1, POFUT2, NICN1, DNASE2, ZBTB40, HELLS, MIR4736,
SNORA18, PIP5K1A, DEF6, SURF4, GIT2, KLHL24, LOC145783, NME1, STX16-NPEPL1, ZNF12, USP34, ATP5F1E, DNAJC24, ZCRB1, ZNF426, TPCN1, RPGR, ZNF182, DBT, DNAJA2, SLF1, MIEF1, UGGT2, IRF1, ACAA2,
LOC729506, FAM13A, TLE3, BRD3, DPP7, L3MBTL2, SNX11, TBC1D15, CFAP68, IQCB1, ZNF431, RSL1D1, DHRS1, EARS2, NSMCE3, FRAT1, RRP7A, TVP23B, CTF1, TSC1, OSBPL7, ZNF707, ARL14EP, MIR3178, GYPC,
NMT1, SOCS4, PFKFB3, MORN2, AREL1, NEURL2, CASP8, CDC42EP4, HMGXB4, DGAT1, POLR3C, SERP1, MIX23, COA4, GADD45B, YAF2, GPSM2, IRF9, ETV3, TIFA, RPL39L, BYSL, NAE1, MIR4690, COQ5,
TLE4, PMS2P3, TAF2, DHX57, MED8, UVRAG, FKBP15, MAP1S, GTF2A2, MYBL2, TMEM184C, NAA16, SLC25A4, GON7, BOLA3-DT, TEC, ELP4, LDAF1, FBXL6, CCDC169, ZNF878, GET3, FBL, MEIOB, SDHAP2,
FAM86DP, OSBPL11, CAND2, MAT2B, CDC6, TENT5A, LOC100129858, TTK, PARD6B, SPDYC, NDUFAF2, CHFR, ZBTB4, PPP1R2, HSBP1, CAPN7, HEXB, IDUA, RNASET2, MED23, ARHGAP18, MTRR, NOA1, MNAT1, TPT1,
DZIP3, GON4L, LPIN3, HIGD2B, PTTG1, ANKEF1, POM121C, ATG2B, PSMA7, ZNF222, CDC26, SPOCD1, ZNF572, SYS1-DBNDD2, THSD1P1, MAFG-AS1, TRMT5, POLR1F, TRIP4, WT1-AS, SETD6, UCHL5, ARMC7, NAF1, KLHL26,
PEDS1-UBE2V1, ENOSF1, RAB4A, VANGL1, CCDC25, DHX34, GGA2, PDCD7, SUMO1, UNC93B1, MRPS7, APOOL, TBL1XR1, NPLOC4, PARK7, NSUN5, AFG2B, SNX3, CSTF3, DYNC2LI1, GLOD4, COPB1, ZMIZ1, CEBPA, SGTA,
MBIP, PLEKHM1P1, SPTY2D1, SNX4, DDX47, HACD3, SUN1, AKIP1, RFXAP, ZNF445, BOLA3, SLC49A4, NUP214, LOC253039, MRPL9, CSNK1G3, UQCRFS1, MCAT, LINC00240, SLC52A2, NDUFB8, OTUD3, HNRNPM, ENGASE, DARS2,
C21orf58, TRNAU1AP, PEX11B, AGL, ZNF726, TMEM65, CANT1, SCAND2P, NPC1, WDR31, ZNF579, RACGAP1, EIF3F, ZNF397, VCF1, SSX1, RBM8A, RAI14, UBXN1, RNF11, AKR1A1, PLD6, SLC38A9, RSAD1, PI4K2B,
RAB7A, KIAA1586, RBM17, TXN2, GOT1, GPALPP1, NUDT9, FBXL8, ICE1, ESRRA, ARHGAP11A, PRPF4, PIGL, CIAO3, SLC67A2, CRBN, GFM1, GFER, SEC61A1, MMUT, CFAP119, CENPE, PDE3B, CHCHD1, POLH,
KIAA0319L, ZNF271P, CDC123, NDUFAF6, EFHD2, KHDC4, LOC654342, COA1, GTSE1-DT, ACSM3, ALS2, IPO4, ZNF813, NDOR1, SECISBP2L, TMLHE, TMX1, MRTO4, MELTF, EXD2, RNMT, ASTE1, HEXA-AS1, NOC3L, SLC35F6,
SMCO1, DCTPP1, UBXN7, SMAD5, ZNF691, GDAP2, UBE2F-SCLY, PBK, ERMP1, PAPOLG, NGDN, SMOX, LOC284751, MRPL21, SRPRA, LOC283922, ORC3, POLR2J4, SPRYD4, ZNF83, RWDD2A, DNAJC30, EMC10, CSAG1, CPEB3,
PSMC5, ACOT9, HERPUD2, ARF6, LOC100289341, POLDIP2, GOSR1, CHMP2B, TXLNG, PSMD11, CTNNB1, FKBP7, CAMLG, NRROS, GSEC, SMURF1, C6orf52, HNRNPA1L2, APMAP, MIER3, PKD2L2, RAD21L1, ZNF684, AACS, KLHL36,
DDX20, SP100, SSR2, C8orf82, SMARCE1, FCHSD1, EID2, PRPSAP2, MED25, APOBEC3C, DNPH1, SACM1L, MRE11, NUP85, YTHDC2, GAL, SLC25A16, LOC729852, TPCN2, EIF2B4, PNRC1, HSD17B10, MAD1L1, HBP1, TOR1B,
SOCS3, KIF14, EIF5A, ZBTB44, SFMBT1, ISCA2, KBTBD6, SEC63, GEMIN2, RAB22A, FCF1, ZNF586, DEPDC7, LOC100130581, ADPRM, ORMDL2, SPHK1, NCAPG2, POLE, TOMM70, LRRIQ3, COG8, CSTF2, TIMM29, RBAK,
DDHD2, GPS2, DCBLD2, PIAS1, FAM124B, PSMC1, PIGK, DLST, NR1D1, ABHD13, NSMF, DCPH1, RAB23, MRPS31, MTERF4, TBC1D13, TMED7-TICAM2, EIF3H, PGM2, RNASEH1, IFT25, ACSL4, CHCHD7, PRKX, DCLRE1A,
STXBP2, SNRNP27, TRAPPC4, WASHC4, ZNF850, SNX18, ECE1, IKZF4, HSF2BP, ANAPC11, NMD3, LOC650368, SMARCD1, CYP4V2, PCYOX1L, GNB1, PPFIA1, ZNF266, LOC285441, SEC62, GLI4, SLC25A15, POLQ, HNRNPH1, SLC38A10,
PML, HNRNPH2, RAB12, LOC100505894, GYPE, PDHX, GSR, GCC1, ATM, MRM3, CHIC2, XPO5, TCIRG1, P4HA2, SMPD2, INTS1, SMYD4, GUSBP4, MBNL2, CYC1, EIF5A2, NOTCH2NLA, CETN3, MAGEA12, PEX13,
COPB2, B4GALT4, TRAP1, BBS7, LOC728752, NOP10, LGALS8-AS1, DENR, SPPL2B, TAF1B, EXOSC7, MAP1B, STOML2, MYL12B, KDM5C, FEM1A, FBXO7, NEDD8, DIMT1, MRPS14, ANAPC16, CBLL1, PPM1G, TIA1, IFT56,
MAGEB2, VCPKMT, COG3, GPN3, PIM2, CINP, ZNF839, TMEM60, TEKT4P2, RAP1GAP, PEX11G, NOPCHAP1, RGS2, MED9, IFI35, NDUFB3, PLPP6, GOLM2, RPAP2, KDM4B, ZSCAN21, TOR3A, PPID, BMS1P4, LOC147804,
CENPBD1P, RAB24, NRBP2, UPF1, TTC38, LOC100289561, BRME1, TATDN2, CLCN7, TFIP11, NF2, PSMA3, CHCHD4, RPS6KB2, FLVCR1-DT, ZFP41, TATDN3, PAGE5, PET117, ALKBH2, STIL, ZNF202, NPTN, POLR2L, UBR3,
VASN, PLOD1, PALB2, TMEM219, NSUN6, TAF4, PEDS1, EID2B, GEMIN6, HS3ST3A1, DNTTIP1, CDR2L, LYAR, LARS1, HSD17B11, ZMAT3, ARFRP1, RRP7BP, METTL26, OPLAH, SS18, ZNF75A, NECAP1, POMP, CCZ1B,
VIRMA, DCAF15, KLHL28, GINS1, DVL2, SLC35G1, EZR, ASCC3, NUSAP1, TRPM4, CPTP, IDH2, ANKRD31, GINM1, MOAP1, LOC257396, SLC38A6, PIP4K2C, CLTC, TTC1, DRG2, ZNF493, SZT2, LOC641298, PPARD,
TTC27, TAB1, DECR1, RRN3, CC2D1A, ABCB8, FGFR3, SSBP1, DNAJC25-GNG10, DNAJC25, GPR63, MTMR1, NME1-NME2, SLC12A6, MED1, SAMHD1, CRK, EPOP, IER5L, RAB35, UBE2T, LIG4, CACYBP, MOGS, HNRNPUL1,
APC, RSL24D1, IGHMBP2, PITPNA, RIPK2, EDC3, NEU1, SKA1, PDE12, BPNT2, NDFIP1, TRAK2, MED28, PTER, CIB2, SPG21, MED10, GOT2, SMIM15, UTP6, CDC23, SLC9A3-OT1, LRRCC1, ZSCAN2, MCU,
GYG1, RBM45, LOC100506190, NFRKB, FUNDC1, MRPS35, ZNF845, ADO, HOXB6, FOXA3, TSG101, MTMR2, RNF114, PAGR1, MAP2K4, LOC100630923, SLC25A36, DPP9, CIAO2B, SPTA1, SDHA, RMND5A, PPIB, TPD52L1, RPPH1,
SLC25A37, MLX, KIF11, LRIG2, XPO7, FAAP24, ZNF823, BAG3, NDUFB6, PIF1, DMAC1, PCGF6, FAM185A, ST7L, NME6, RHOT2, RFC2, EPCIP-AS1, CHCHD10, CDKN3, DDX59, OAT, RARS2, SLC45A4, EXO1,
NDUFA10, GPHRB, SLC29A1, PSMD6, KDELR3, KRABD4, RFPL4B, ACADSB, SAFB, IER3IP1, RAB8A, PPP2R3B, MRPL39, PIGV, TPD52L2, GTF3A, MSX1, AP3M1, FBXO21, PMAIP1, MIR4252, RARS1, CST3, ATP6V0E1, B4GALNT1,
PEX12, ERBB2, CEP104, ARPP19, EIF4G3, LIN52, C12orf60, TTLL4, LOC100505676, ARMC1, SLC18B1, ABHD14A-ACY1, NKAP, ZNF788P, LOC100505687, SPTAN1, LOC728739, H6PD, CALR3, LOC652276, SNF8, NET1, LOC100507053, CENPF, RPN1,
TAFAZZIN, GTF2F2, CCDC126, TTI1, PRCP, NEDD8-MDP1, ZNF300, GPAM, TIGD7, UBE2F, EPOR, PRDM4, TIAL1, NDUFV1, ZNF442, AGPAT4, ZNF212, H3C13, POGLUT1, NAP1L4, TCP11L1, ST20-MTHFS, STYX, SUCLG2, G3BP2,
ORMDL1, MOSPD2, RPP25L, RAP2B, SEC22B, SLC35E4, MCM8, HEPH, SNRNP48, ESD, UBR7, ATF6B, KCTD9, GAR1, DDX24, ZMAT2, FASTKD4, WASF2, CLTB, UQCRH, ZNF408, ARL8A, AEBP2, ERGIC2, LOC646851,
HAUS1, WASHC2A, SMU1, GET1, ZNF765, ZNF451, PSPC1, MIR4706, CLDN7, SNX17, RWDD3, BRF2, ZNF142, SNRK, TMEM9, SLC25A46, PRPF6, MAVS, UBE2G1, TMEM101, BCAS2, HSF2, GSTO2, MSRB2, PGRMC1,
CWF19L1, STK26, TMEM14C, MARCHF8, ZNF322, TBCE, LRWD1, SLX4, TRAPPC6B, VPS39, BAIAP2, UBL5, MIR2110, ZNF281, DPH7, ATRIP, DHX40, CBY1, RBM23, NDUFA9, GEMIN5, WDR70, SNRPB2, GXYLT1, GALNS,
OCRL, CCDC127, ZNF275, AGGF1, MTMR6, USP8, TMEM38B, ATP5MK, CES2, SLC35A3, XYLB, LRRC8E, TGS1, NAGA, IL2RG, RNF8, EIF3M, GALNT4, POFUT3, MBD5, SIRT6, TFAM, CHST11, IRAK1, VPS18,
LOC643339, SNAPC1, FAT1, DDX21, RRAGA, PURPL, GLG1, RELL1, SURF2, PIAS2, MEGF8, CARS1, FAM86EP, CD55, CAPZA1, LOC100134229, CLIC2, CDK11B, LMTK2, ANXA4, ABT1, LAS1L, PIGH, ECM1, TINF2,
NDUFB7, SLC43A1, CCDC43, RRP1B, CRYL1, OSBPL5, CREB1, MCM10, ERI1, PABIR3, DNAAF2, ZNF551, C8orf44-SGK3, NOP14, MED12, RRM1, ACADS, ACAT2, API5, NUFIP1, RCN2, B9D2, FBXW8, PABIR2, MRPL15,
AFF4, NENF, PNPO, DENND10P1, CAPZA2, PDSS2, DLL4, TUBGCP4, MRPS34, ARFIP1, LOC440288, IL17RA, FGF2, FAHD2A, AQP11, ZFAND1, ACOT7, GTF2H1, FAM227B, DEPDC4, HM13, SLIRP, DUSP14, CMSS1, VPS33A,
ERI3, ZC3H7B, PER1, UBE2J1, LOC100506844, SAFB2, CHUK, ARK2N, MAGOHB, STX12, LOC728613, RPF2, EMC4, STX18, ERCC5, SBNO2, ERCC3, TAF13, STIM2, BFAR, EFCAB7, XRCC5, XPA, ZNF148, PRELID3A,
LYSMD3, MTOR, ITPR1, SMG8, TMEM267, PLEKHA2, DOK1, PFAS, PSD4, SLC30A10, NDUFAB1, ZSWIM7, ME2, FAM241B, IDH3B, CEBPZ, UBA6, GABARAPL1, EIF4G1, HINT3, ARMCX5-GPRASP2, DHDH, WASHC5, FHOD1, RAF1,
LOC100288069, LUZP1, LOC730101, MIPOL1, LIG1, SH3BGRL2, RNF166, HDAC2, MTMR3, PAICS, DDX19A, SNORD29, FLJ36777, ZMYM1, PRKAB2, KLHL20, PRMT6, WDCP, TSPYL2, COPS9, PRECSIT, ABHD12, IRS2, POLR2J, WDHD1,
PDZD8, EOLA2, S100Z, SURF1, CENPK, TOMM34, SMNDC1, FANCB, VPS36, ZNF501, TGIF2, MBTPS2, LENG9, PRIM2, NEU3, WDR18, VWA5A, CR1L, ABRAXAS2, METTL2A, ZNF582, STAG3L4, KDM5A, HDIP1, ARFGAP1,
MECR, TMEM170A, LPAR5, CCRL2, PAM16, RALGAPA1, PSMB4, RPS6KA1, NOD1, EFR3A, PTPDC1, NIPSNAP3B, C3orf38, TMBIM1, SELENOO, GMPR, TCAIM, POLR3F, SH2D2A, APPBP2, STX16, KIAA1143, SMC5, ABCA8, VPS53,
SHCBP1, KDM3B, THOC5, SPRTN, PAQR8, RAB11B, CYB5R4, EXOSC1, OTUD6B
